Organism: Rattus norvegicus
Source: miEAA, miRWalk GO mature

microRNAs (7):
rno-miR-376b-5p, rno-miR-34a-5p, rno-miR-124-3p, rno-let-7d-5p, rno-miR-132-3p, rno-miR-31a-5p, rno-miR-134-5p

microRNA set: GO0030182 neuron differentiation
